Organism: Homo sapiens
Source: Harmonizome dataset HMDB Metabolites of Enzymes
Set type: metabolite
Association: protein-metabolite associations by manual literature curation
Measurement: association by literature curation

Genes (42):
PLA2G2E, PLA2G6, PLD4, ATP9A, PLSCR4, ATP8B2, PLTP, ATP11A, ATP10B, PLA2G5, PLSCR1, ATP8B3, PLSCR5, ATP8B1, NAPEPLD, CEPT1, ABHD4, PLD2, PLA2G4A, ATP10A, PLA2G2D, ATP8B4, ATP10D, PLD1, PEMT,
PLSCR2, SELENOI, PLA2G10, PEBP4, ATP8A1, ATP11C, PLA2G3, PLD3, PISD, ATP11B, ATP8A2, PLA2G2F, PLA2G1B, PLSCR3, PEBP1, PLA2G4B, PLA2G12B

Gene set: PE(18:1(11Z)/20:1(11Z))
Link: http://www.hmdb.ca/metabolites/HMDB09032
